TRIM32-related  limb-girdle muscular dystrophy R8 ORPHA:1878
Homo sapiens, Enrichr library Orphanet Augmented 2021

Set type: genes associated with a disease
Resource: http://www.orphadata.org/

Genes (101):
RRAS2, ELP1, UBFD1, FGD1, LARS2, RBFOX2, URB2, SNX25, BBS7, ABCF2, WFS1, RAB11FIP5, NT5C3B, KDM4D, YAE1, PLXNA1, ALDH18A1, SUN1, TCTN3, ASAH2, RGMB, KAT14, EXD2, KIFBP, PPIL1,
MOCS2, RAB23, LRP6, TMEM237, FAF2, TRUB1, AARS1, TXNRD3, DLAT, FRMD6, ZSCAN20, ARL6, CKAP5, ZFYVE9, TMEM14A, SGCB, SMG8, GCN1, EPRS1, GTF3C4, BOD1, TSR1, CAMSAP2, TCAF1, IARS1,
B9D1, EXT2, EARS2, TLCD3A, POLR3B, MBTPS2, CDC23, TCAF1P1, MRPL19, DDB1, PPME1, DLG3, DNAAF5, MTNAP1, ZNF112, DDX1, CAPRIN1, GPRASP2, PFN2, TRIM32, DAG1, PARS2, DOLK, AC008522, IPO5,
MIPEP, CSE1L, USP13, FBXO21, ICMT, BCL9, SLC41A1, PTPDC1, USP5, GEMIN5, IARS2, MAGEF1, WDCP, FKTN, TEAD1, TMEM263, B4GAT1, BBS10, SEPTIN8, TOMM70, TBC1D19, TMEM177, POGLUT2, ZBED8, TSLIG3A,
TULP3
